GO term: N-acetylmannosamine catabolic process
Species: Escherichia coli K-12
Database: Gene Ontology annotations
Description: The chemical reactions and pathways resulting in the breakdown of N-acetylmannosamine, the acetylated derivative of mannosamine, 2-amino-2-deoxymannose.
Identifier: GO:0006053
Synonyms: N-acetylmannosamine breakdown; N-acetylmannosamine catabolism; N-acetylmannosamine degradation
Parent terms: is a N-acetylmannosamine metabolic process; is a mannosamine catabolic process
Aspect: biological process
Evidence codes: IBA biological aspect of ancestor; IMP mutant phenotype

Genes annotated directly (1):
- nanE (putative N-acetylmannosamine-6-phosphate 2-epimerase): acts upstream of or within, IMP PMID:9864311 | involved in, IBA
